GO term: peptide chain release factor N(5)-glutamine methyltransferase activity
Species: Canis lupus familiaris
Database: Gene Ontology annotations
Description: Catalysis of the reaction: L-glutaminyl-[peptide chain release factor] + S-adenosyl-L-methionine = N(5)-methyl-L-glutaminyl-[peptide chain release factor] + S-adenosyl-L-homocysteine + H+.
Identifier: GO:0102559
Parent terms: is a protein-glutamine N-methyltransferase activity
Aspect: molecular function
Evidence codes: IEA electronic annotation

Genes annotated directly (1):
- HEMK1 (HemK methyltransferase family member 1): enables, IEA
